Relations of Homo sapiens PM20D1 in curated interaction databases, through Pathway Commons

PM20D1 interacts with MBD4 (BioGRID) [PMID 33961781]; MRM1 (BioGRID) [PMID 33961781]; NPPA (IntAct/BioGRID) [PMID 28514442, 33961781]; NT5C1A (BioGRID) [PMID 33961781]; PCP4 (BioGRID) [PMID 33961781]; PDE4DIP (IntAct/BioGRID) [PMID 28514442, 33961781]; PHGDH (BioGRID) [PMID 36147463]; PINK1 (BioGRID) [PMID 33961781]; SH2D3A (BioGRID) [PMID 33961781]; ST7 (BioGRID) [PMID 33961781]; UPK1A (BioGRID) [PMID 33961781].